# mRNA dihydrouridine synthase activity

Organism: Escherichia coli K-12
Source: Gene Ontology annotations
Aspect: molecular function
Evidence codes: EXP inferred from experiment

Catalysis of the reaction: mRNA-uracil + NAD(P)+ = mRNA-dihydrouridine + NAD(P)H+ + H+.

Genes annotated directly (1):
- RdsA: enables, EXP PMID:39078675

Identifier: GO:0106414
Parent terms: is a RNA dihydrouridine synthase activity
